Relations of Homo sapiens CSHL1 in MSigDB transcription factor motif sets, through Pathway Commons

CSHL1 has its expression controlled by MAZ; POU1F1.